# type III transforming growth factor beta receptor binding (GO:0034714)

Organism: Homo sapiens
Source: miEAA, GO Annotations indirect mature

microRNAs (57):
- hsa-miR-106a-5p
- hsa-miR-10a-5p
- hsa-miR-122-5p
- hsa-miR-130a-3p
- hsa-miR-137-3p
- hsa-miR-141-3p
- hsa-miR-142-5p
- hsa-miR-144-3p
- hsa-miR-145-5p
- hsa-miR-146a-5p
- hsa-miR-148a-3p
- hsa-miR-153-5p
- hsa-miR-15b-5p
- hsa-miR-17-5p
- hsa-miR-185-5p
- hsa-miR-193a-3p
- hsa-miR-199a-5p
- hsa-miR-19b-3p
- hsa-miR-200a-3p
- hsa-miR-21-5p
- hsa-miR-211-5p
- hsa-miR-23a-5p
- hsa-miR-23b-5p
- hsa-miR-24-3p
- hsa-miR-29a-3p
- hsa-miR-29b-1-5p
- hsa-miR-29b-3p
- hsa-miR-324-3p
- hsa-miR-335-5p
- hsa-miR-3661
- hsa-miR-3679-3p
- hsa-miR-3690
- hsa-miR-375-3p
- hsa-miR-378a-3p
- hsa-miR-378b
- hsa-miR-378c
- hsa-miR-378d
- hsa-miR-378e
- hsa-miR-378f
- hsa-miR-378h
- hsa-miR-378i
- hsa-miR-422a
- hsa-miR-4446-5p
- hsa-miR-5009-5p
- hsa-miR-510-3p
- hsa-miR-574-3p
- hsa-miR-590-5p
- hsa-miR-619-3p
- hsa-miR-631
- hsa-miR-633
- hsa-miR-663a
- hsa-miR-675-5p
- hsa-miR-6826-3p
- hsa-miR-6832-3p
- hsa-miR-744-5p
- hsa-miR-8058
- hsa-miR-93-5p
